Relations of Homo sapiens CLEC4D in MSigDB transcription factor motif sets, through Pathway Commons

CLEC4D has its expression controlled by DBP; ETV7; FOXF2; FOXO1; HSF1; HSF2; LEF1; PAX2; REPIN1; SRY; TCF4; TFAP4.